# TARDBP (TAR DNA binding protein)

Organism: Homo sapiens
Source: ChIP-Atlas target genes
Method: ChIP-seq peaks within 1 kb of the transcription start site, averaged over public experiments; at most 1,000 genes are listed

Genes ranked by mean peak score (1000):
GPR137, WDR74, MTRNR2L2, GSN, RAB14, SLC35A4, APBB3, TMEM248, MTRNR2L8, RPS19, RNF187, BAD, CFAP418, TIPARP, NPAS4, HNRNPA2B1, CBX3, SLC39A10, SACM1L, POLR3E, NDUFS7, PDE4A, SEPTIN7, BNIP1, LUC7L2,
NUDT3, EPC2, ZBTB40, SLC25A51, FRG1, NCOA7, DPP9, FMC1-LUC7L2, FMC1, SCNM1, LYSMD1, NUF2, COPS7B, MVK, SPATC1L, TDRD7, CHD4, POLG, SNX8, JOSD2, KNL1, P4HA1, LTA4H, TMEM259, STX16,
SIRT4, MTRNR2L9, VPS37B, POLDIP3, PSMD9, HPD, BUD13, B4GAT1, PRMT5, RGPD2, RGPD1, METTL26, ZNF77, DNAAF11, BCAR3, DAGLA, GEMIN5, KMT2A, PPP1R13L, ZNF839, RAB11A, EIF4G2, ZNF555, RFX1, ATAD3A,
H4C8, ALDH18A1, CALR, ATF6, TOP3B, NUP214, GPATCH1, HMGN4, TBCD, TMED2, LONP2, ABCC11, COG7, WDTC1, HAGH, FAHD1, STRBP, GSPT1, ILF2, TRUB2, COQ4, FBXO31, RPL38, TIA1, WHR1,
DXO, SEC31A, GBA1, SECISBP2L, SMG5, RBM23, SCAF1, LARS2, WASHC2C, DICER1, CLPTM1, MED15, PBK, DUS2, DDX28, KLHL18, KIF9, SHF, NME1-NME2, NME1, GARIN5A, EMC10, MED23, HSPE1-MOB4, HSPE1,
HSPD1, POLR1G, PPP5D1P, CALM3, CALM2, CENPS-CORT, CENPS, LAMTOR5, CAND1, MRPL40, HIRA, MFF, DCAF10, USP54, CDC25C, DSTYK, TSFM, DYNC1I2, TIMM17A, ESYT2, MTF2, CCNL1, LOC112694756, EIF2D, FAM53C,
POLR2J3, STX18, CLK3, NDUFS3, KBTBD4, TFPT, PRPF31, VIRMA, CHMP6, BACC1, MSMO1, STX4, HSPA6, DDX17, VPS9D1, DHDDS, TRMT2A, RANBP1, WTAP, SOD2, MRPS35, PGAM5, OPA1, OXSR1, CLTC,
TMEM242, WASF2, CFAP69, ZNF76, IFT38, RPTOR, ATR, FBXL19, MRPL39, RAPGEF6, RING1, SNX17, EIF2B4, NAGPA, TBL3, THAP9, RAD51AP2, TSPAN4, POLR2L, ZC3H6, MTLN, IFT46, ARHGDIA, LRCH4, FBXO24,
RAD52, PAFAH2, PPP6R3, CASC3, SLC25A25, NAIF1, RPL27, DDX23, CDK12, MRPL21, IGHMBP2, PPP4R3B, RALGAPA1, MIS18BP1, PIP5K1A, NFE2, SPNS1, CTNNB1, BAG6, WDPCP, MDH1, GOLGA7, CAMTA1, CCDC106, COMMD1,
ASXL1, BRWD1, PKIG, TMEM41A, CPPED1, RBBP5, HEXIM1, PRAME, FAM227B, DTWD1, FITM2, TRIP4, DCT, TRIAP1, TOR1AIP1, HOMER1, MRI1, AURKAIP1, ATAD5, ANGEL1, HES4, KXD1, LANCL2, DNAJC5, IL1R1,
ZBTB21, KCTD18, PRRC2B, HECA, VTA1, NMBR, FBRS, TBCB, POLR2I, GABARAP, AHCYL2, RBSN, NSUN4, PSMD3, PEX3, ADAT2, MRPS14, RGL1, ARPC5, ZNF335, TMEM101, TXLNA, B3GALNT2, PGS1, LENG8,
YTHDF2, EXOC2, CUL9, SF3A3, PGLS, DBF4B, BRAF, GSTA4, TRMT61B, SFXN5, CCDC59, KANSL3, GID8, DIDO1, UBOX5, FASTKD5, TTLL4, ATP5MC3, CNOT1, NR1H3, ACP2, SSBP1, UCKL1, WBP4, ELF1,
PPP6C, FEM1A, ST3GAL2, TMEM115, RPS26, PAK1, RBL1, YARS1, ANKRD12, INTS12, GSTCD, LAMP1, DPY19L4, TCEA2, HTR5A, VILL, INO80C, AP4E1, C2orf42, PPIL2, IREB2, KMT2D, MARCHF2, MRPS23, RPS7,
LRRC59, MAZ, BANP, APRT, PRDX1, HIKESHI, GTF2H2C, LASP1, GTF2H2C_2, MTRNR2L10, COMMD9, DCLRE1B, AP4B1, ERLEC1, ASB3, CIAO2B, CES2, ASMTL, HEXA, CWC25, FRMD8, MRM3, GLOD4, YJU2, SLX1B,
SLX1A, BOLA2B, BOLA2, MCCC1, H4C12, TSSC4, LRP6, NAPG, H4C11, IFRD2, PPP2R5B, SRFBP1, MRPS15, USP48, ATAD2, IDH3B, AP2S1, HUS1, TACO1, TMEM161B, SMG8, ORMDL3, SIRT2, NFKBIB, HIBADH,
C17orf75, PFDN4, SMARCC2, PPFIA3, C19orf73, AP1G1, PLEKHG2, BOLA2-SMG1P6, SLC24A1, INTS14, INKA2, DDX20, RUSF1, TMUB2, NRL, STX8, CFAP52, NUP153, NUDT13, ARFGEF2, PRKAB2, CHD1L, ILF3, JAGN1, RBKS,
BABAM2, DDX42, CCDC47, AP2B1, NOS3, ZNF398, NMNAT1, LZIC, VMAC, NDUFA11, FRA10AC1, ICE2, MST1, POLD3, TMTC3, CEP290, ERLIN2, BORCS7, ZSCAN22, GATAD2A, MAN2C1, CCNI, TTI2, TSN, TXNDC9,
EIF5B, C12orf57, ATXN2L, EIF1AD, BANF1, MOB1B, LZTR1, RFXANK, BORCS8, CSDE1, S100PBP, KDM1A, PRCC, DMAP1, GOSR2, ARRB1, VPS29, RAD9B, PHF12, WASHC2A, CCDC174, FANCD2, CEP192, GTF2H2, ZNF571,
ZNF540, TMEM167B, PCM1, DCP1A, RANBP2, RPS20, UBE2D3, USP30, TTC33, ATP5F1E, KDM3A, THAP7, TSLIG3A, BMS1, SYPL1, TSC1, SEC13, GFI1B, COQ7, TRMO, EDC4, METTL25B, ISG20L2, CDK5RAP1, FNTB,
FAM156B, FAM156A, DDX1, NCDN, KIAA0319L, GTF3C5, STK35, MMACHC, CCDC163, EFTUD2, DNAAF19, SRRT, RBM48, PEX1, KCTD5, DNAJB12, AP3S2, CALCOCO1, TEFM, SNAPC2, DCAF11, UBC, TTLL11, DDX5, MAF1,
SIRT6, ANKRD24, TM9SF4, H2BC11, H2AC11, SLX9, GTF2H3, FUS, EIF2B1, ZCWPW2, AZI2, SRSF1, CCDC77, COA6, HINT3, CCAR2, TCHP, GALE, RHOT1, SRSF2, MFSD11, FBXO48, ATG4C, APLF, EIF2B5,
RBM42, SMN2, SMN1, PALB2, EIF4ENIF1, DCTN5, IMP4, VMA22, NUDCD1, KIF3B, RRP15, EIF2B3, SMARCD2, TCF3, GTF2B, BRIX1, NUFIP2, CCT4, POLR2M, RTEL1, RBL2, UQCC4, ZBTB45, SUPT7L, SLC4A1AP,
PPOX, ALG14, UFD1, CDC45, NOL7, AJUBA, C1orf174, PPM1B, IFRD1, GUK1, TMEM222, PAXBP1, RWDD1, NDUFAF5, ESF1, IFT56, ASPSCR1, BOD1L1, SLC35B4, SLC25A32, DCAF13, CHMP4B, GET4, MORF4L2, USPL1,
HMGB1, ZNF57, INO80B, STAT3, DIS3L2, SNX1, EIF3E, SUMF1, PCBP2, KIAA1191, ARHGEF12, MAD1L1, LYL1, ERCC5, RPS3, BCAS2, RPL37, PSMC5, G6PC3, FTSJ3, FOXJ3, ATP1B3, SMG7, RTTN, LEMD2,
CGRRF1, MRPS31, NOP16, HIGD2A, DYNLRB2, OR1F1, NPRL2, CYB561D2, RAB6A, DUS3L, DNAJC16, METTL9, DDX39B, LUC7L, RRM1, C19orf53, DNAJB2, TIMM22, TAMM41, ADPRS, GPN3, FAM216A, GINS1, NUP93, CLEC16A,
LGALS8, DCAF1, CCDC107, RPS6KB2, NSFL1C, ANG, NKIRAS1, IST1, SRSF7, RAD54L2, SMIM30, CAPN15, RABEP1, UBE3B, MYH7B, GSS, FZD1, POLR1B, H2BC15, H2AC15, WDR24, UNK, PIGU, SLC33A1, KHDRBS1,
KDM5A, TTC4, AAR2, FASTKD1, MRPL19, HNRNPUL1, ZNF165, GTF2H4, SCRIB, MARCHF7, ITGB3BP, EFCAB7, EBAG9, NEURL2, CTSA, STK17A, SSNA1, ANAPC2, PNPLA6, NDUFAF1, FAM133B, CCDC90B, PIGBOS1, PIGB, CDT1,
RPL15, ZER1, KCTD3, H2BC12, H2AC12, CLPB, RIF1, RGL2, ELOVL5, TMEM168, DPF1, PIEZO1, B4GALT7, FAM228B, SLC16A1, RNASE4, NUTF2, ICE1, CENPT, TSC2, NTHL1, TATDN3, NSL1, BBS1, ZNF337,
TRDMT1, TERF2, SLC27A4, SAR1B, ADARB1, ABCF2, KLHL12, RAB29, GTPBP10, CCDC88A, KIF15, KIAA1143, RBM28, FAM149B1, ECD, THAP4, ATG4B, PEAK1, HMG20A, WASHC5, NSMCE2, ZC3H15, TRMT1, CSTF1, AURKA,
SH2B1, KPNB1, ZSCAN25, WDR43, RTN4, ZNF408, ARHGAP1, CFAP410, ZNF721, PIGG, EIF2S2, RPL6, NVL, SASS6, WBP2, CCDC146, TIMM50, PDE7A, DFFA, MNT, RPL12, LRSAM1, RPN2, ELL2, UBE2L3,
FAM168A, PIK3R3, COASY, CDIPT, CUEDC2, RPLP0, PANK3, HSP90AB1, COX6C, SCYL3, TSR3, GNPTG, KIF22, NOTCH2NLC, H4C15, H4C14, KBTBD7, TM7SF2, SMAD5, TFEB, TBC1D19, PSMD11, C8orf33, UBE2Q1, ALOXE3,
NEK8, UEVLD, RMND1, LRRC37A3, DCPH1, EOLA1, CCNC, SLC38A7, DRG2, PEF1, FDXACB1, CFAP68, UBQLN4, MAT2A, LAMTOR2, UBR2, MAPKAPK5, ZNF687, H3-3B, WASF1, CDC40, MROH8, SCAND1, RTL10, GNB1L,
GHITM, SMIM13, TIMM13, PPRC1, C19orf48P, TMEM208, FBXL9P, REPIN1, ZNF529, XPO7, RIPOR3, HEMK2, RRM2B, TOB2, TAS1R1, NOL9, UQCC6, BBS5, RBM4B, RPL5, HERC1, APTX, MCOLN1, HERPUD1, AHCTF1,
NUDT18, CATSPERG, RPL22, IPO13, CCDC86, HIPK1, ZW10, ZMPSTE24, AARS2, SNRPE, CORO7-PAM16, CORO7, REXO4, TOMM5, QSOX1, NBPF1, MRPL24, IQSEC3, POLE3, ING4, C9orf43, ATRN, RPGRIP1L, FTO, CACTIN,
ZNF554, H4C3, ARFGAP2, CYP51A1, SNRPB2, CIC, GLG1, POT1, GABPA, ATP5PF, TMED7-TICAM2, TMED7, IPO11, AAAS, ZSCAN12, NUP54, SYNCRIP, DDX18, RPS3A, PCID2, CUL4A, CDKL3, CAPRIN1, LSM5, HEXIM2,
DDX19A, ANKRD31, MARCHF8, PDXDC1, RGPD8, RGPD5, PTBP1, SURF6, GINS3, EIF3CL, EIF3C, WWOX, MMAA, C12orf43, MEMO1, CAMLG, KMT5B, SNAP47, JMJD4, ADNP, H2BC17, H2AC17, DYNC2I1, ZC3HC1, UCHL5,
RO60, PSMF1, TPR, ODR4, VCPIP1, C8orf44-SGK3, ZFYVE1, SPART, PSEN2, CUL2, PPEF1, PPIL4, MEF2A, TTC3, SLC39A9, PIGP, ERH, RAB11B, UBE2B, DNAJC11, VPS50, HEPACAM2, RAF1, CRKL, TAL1,
SELENOH, NUP107, MPHOSPH10, MCEE, SENP1, RETSAT, PFKM, CERCAM, ARL8B, NDUFC2-KCTD14, NDUFC2, SEC22B, ZCCHC4, DHX40, ZNF26, SAR1A, FBXO22, CHCHD3, USP36, KDF1, CCDC124, ATG5, CLUH, MRPL54, APBA3,
ZNF862, SACK1A, DYNLT2, ERMARD, PAN3, GTF3C3, NOP14, GRK4, GID4, ATPAF2, STAT6, SUPV3L1, TYW3, CRYZ, PPIG, PPP1CB, ALKBH3, SDAD1, NADK2, WDR36, MRPL44, RUVBL1, MGST3, RAB30, GNE,
UBE2I, RAD23A, LOXL3, DOK1, GDAP1, TOMM22, TAF15, SSR3, REXO2, ARL6IP1, COX16, MAPK1, ILRUN, GATB, STK38L, MFN2, APH1A, RINT1, PRRG2, NOSIP, ZNF444, ZNF169, NOC4L, DDX51, CNPY2
